# mitral valve prolapse

Organism: Rattus norvegicus
Source: Alliance of Genome Resources disease annotations
Evidence codes: IEA electronic annotation

A mitral valve disease where one or both of the cusps of the mitral valve bulge or collapse backward in the left atrium during systole.

Associated genes (20):
- Ace (angiotensin I converting enzyme): implicated via orthology, IEA based on ACE (Hsa)
- Agt (angiotensinogen): implicated via orthology, IEA based on AGT (Hsa)
- Dchs1 (dachsous cadherin-related 1): implicated via orthology, IEA based on DCHS1 (Hsa), Dchs1 (Mmu)
- Des (desmin): marker via orthology, IEA based on DES (Hsa)
- Dzip1 (DAZ interacting zinc finger protein 1): implicated via orthology, IEA based on DZIP1 (Hsa), Dzip1 (Mmu)
- Fbn1 (fibrillin 1): implicated via orthology, IEA based on FBN1 (Hsa)
- Flna (filamin A): implicated via orthology, IEA based on FLNA (Hsa)
- H2-m10.6l (histocompatibility 2, M region locus 10.6 like): implicated via orthology, IEA based on HLA-B (Hsa)
- Plau (plasminogen activator, urokinase): implicated via orthology, IEA based on PLAU (Hsa)
- RT1-A1 (RT1 class Ia, locus A1): implicated via orthology, IEA based on HLA-B (Hsa)
- RT1-A2 (RT1 class Ia, locus A2): implicated via orthology, IEA based on HLA-B (Hsa)
- RT1-CE1 (RT1 class I, locus1): implicated via orthology, IEA based on HLA-B (Hsa)
- RT1-CE11 (RT1 class I, locus CE11): implicated via orthology, IEA based on HLA-B (Hsa)
- RT1-CE14 (RT1 class I, locus CE14): implicated via orthology, IEA based on HLA-B (Hsa)
- RT1-CE16 (RT1 class I, locus CE16): implicated via orthology, IEA based on HLA-B (Hsa)
- RT1-CE2 (RT1 class I, locus CE2): implicated via orthology, IEA based on HLA-B (Hsa)
- RT1-M10-ps4 (RT1 class I, locus M10, pseudogene 4): implicated via orthology, IEA based on HLA-B (Hsa)
- RT1-M2 (RT1 class Ib, locus M2): implicated via orthology, IEA based on HLA-B (Hsa)
- RT1-S3 (RT1 class Ib, locus S3): implicated via orthology, IEA based on HLA-B (Hsa)
- Tshr (thyroid stimulating hormone receptor): implicated via orthology, IEA based on TSHR (Hsa)

Further genes annotated to more specific terms (1):
- Sh3pxd2b (SH3 and PX domains 2B)

Identifier: DOID:988
Synonyms: Barlow's syndrome; Barlow syndrome; click murmur syndrome; click-murmur syndromes; floppy mitral valve; floppy mitral valves
Parent terms: is a mitral valve disease; is a Heart Valve Prolapse
Child terms with annotated genes: X-linked cardiac valvular dysplasia (1); Frank-Ter Haar syndrome (1)
